Organism: Danio rerio
Source: ZFIN single-gene phenotypes, by affected structure or process
Aspect: biological process

Genes whose perturbation gives this phenotype (1):
- cog4 (component of oligomeric golgi complex 4): (process quality) cog4<b1312/b1312> ZDB-PUB-190515-5; (process quality) cog4<b1311/b1311> ZDB-PUB-190515-5

Further genes annotated to more specific terms (5):
b3gat3, chsy1, ext2, extl3, uxs1

Phenotype: protein O-linked glycosylation
A glycoprotein biosynthetic process starting with the covalent linkage of carbohydrate or carbohydrate derivative unit via a glycosidic bond to the oxygen atom of a serine, threonine, hydroxylysine, hydroxyproline or tyrosine side chain in a protein, which can be further elongated with the sequential addition of sugar units resulting in the formation of a protein O-linked glycan.
Identifier: GO:0006493
Synonyms: protein amino acid O-linked glycosylation
Parent terms: is a glycoprotein biosynthetic process
Child terms with annotated genes: protein O-linked glycosylation via xylose (5)
